# CD8+ T cell, Kidney, Renal Clear Cell Carcinoma

Organism: Homo sapiens
Source: CellMarker 2.0
Tissue: Kidney
Condition: Renal Clear Cell Carcinoma

Marker genes (2):
- CD3: experiment (PMID 34019793)
- ENTPD1 (ectonucleoside triphosphate diphosphohydrolase 1): reported as CD39; experiment (PMID 34019793)

Cell Ontology: CL:0000625
Papers: Single-cell protein activity analysis identifies recurrence-associated renal tumor macrophages. Cell 2021 (PMID 34019793)
